# retrograde axonal protein transport

Organism: Danio rerio
Source: ZFIN single-gene phenotypes, by affected structure or process
Aspect: biological process

The directed movement of proteins along microtubules from the cell periphery toward the cell body in nerve cell axons.

Genes whose perturbation gives this phenotype (1):
- vezt (vezatin, adherens junctions transmembrane protein): (disrupted) vezt<y624/y624>; nl1Tg ZDB-PUB-200814-11

Identifier: GO:0099642
Parent terms: is a retrograde axonal transport; is a axo-dendritic protein transport
